# proteinase activated receptor binding

Organism: Macaca mulatta
Source: Gene Ontology annotations
Aspect: molecular function
Evidence codes: IEA electronic annotation

Binding to a proteinase activated receptor.

Genes annotated directly (2):
- PDCD6IP (programmed cell death 6 interacting protein): enables, IEA
- PHB1 (prohibitin 1): enables, IEA

Identifier: GO:0031871
Parent terms: is a G protein-coupled receptor binding
